# communicating hydrocephalus

Organism: Xenopus tropicalis
Source: Alliance of Genome Resources disease annotations
Evidence codes: IEA electronic annotation

A hydrocephalus characterized by cerebrospinal fluid flow without obstruction in the ventricular system.

Associated genes (1):
- tmem67 (transmembrane protein 67): implicated via orthology, IEA based on Tmem67 (Rno)

Further genes annotated to more specific terms (3):
- ak9 (adenylate kinase 9)
- cfap43 (cilia and flagella associated protein 43)
- trim71 (tripartite motif containing 71, E3 ubiquitin protein ligase)

Identifier: DOID:1573
Parent terms: is a hydrocephalus
Child terms with annotated genes: congenital hydrocephalus 4 (1); normal pressure hydrocephalus (2)
